Organism: Homo sapiens
Source: Harmonizome dataset GeneRIF Biological Term Annotations
Set type: biological term
Association: gene-biological term associations from literature-supported statements describing functions of genes
Measurement: association by literature curation

Genes (10):
ESRRA WWTR1 ATM BBC3 CXCL8 MMP1 MMP3 ESRRG RPS6KA3 TNF

Gene set: kaempferol
A flavonol that has formula C15H10O6. (Chemical Entities of Biological Interest Ontology, CHEBI_28499)
